Organism: Candida albicans SC5314
Source: Gene Ontology annotations
Aspect: biological process
Evidence codes: IMP mutant phenotype

Genes annotated directly (4):
- CWH41 (Cwh41p): acts upstream of or within, IMP PMID:17933909
- ENG1 (endo-1,3(4)-beta-glucanase): acts upstream of or within, IMP PMID:38938582
- ROT2 (glucan 1,3-alpha-glucosidase ROT2): acts upstream of or within, IMP PMID:17933909
- XOG1 (glucan 1,3-beta-glucosidase): acts upstream of or within, IMP PMID:38938582

GO term: adhesion of symbiont to host cell
The attachment of a symbiont to a host cell via adhesion molecules, general stickiness etc., either directly or indirectly.
Identifier: GO:0044650
Parent terms: is a adhesion of symbiont to host
